Organism: Homo sapiens
Source: ChEA3 tissue library, heart
Content: genes co-expressed with the factor in samples of this tissue

Co-expressed genes (300):
ERV3-1, ANKIB1, VPS41, ADAM10, ASAP2, FMNL2, PARD3B, MAP4K5, FKTN, WDR11, FZD6, PKD2, DOCK7, UTP14C, GNAQ, SPTLC2, CACNG8, UGGT1, ZC3H7A, ATP2C1, TBC1D9, MOV10L1, GTF2H1, TMEM181, KIF3B,
TCF12, MAN2A1, ZFC3H1, MED23, ZNF561, TTC17, PALS1, KLHL20, EPB41L2, RASA1, NPHP3, AP4E1, ZFP69B, TTC8, BTBD19, SNX30, AGPS, AKAP10, SEPTIN11, ABCA4, ADAM17, TRAF5, GALNT7, ARID4B, ATF6,
ASCC3, ZFYVE9, ATP10D, MYH10, TCP11L1, AP3B1, ACTR2, CD200, TMEM184C, WWC2, RPGRIP1L, SUSD1, SUMF1, PRKCA, WDFY1, ARHGAP21, VPS4B, STON1, MEX3B, ZNHIT6, UHRF2, ZNF616, CCNG2, CD2AP, CEP170,
WDR19, ANKRD13A, PARP4, RAPH1, ATP11B, FIG4, PLCXD2, DCAF17, TTC3, USP32, HMCN1, GSDME, TLK1, TRIM5, RGPD8, SCAF11, RP2, APBB2, FNDC3B, DZIP1, EML4, SPATA31H1, ZNF841, SKIC3, KLHL5,
PTPN14, CNST, PIK3C3, MYO1B, SLC37A3, STAT1, OGT, UBP1, ZFP28, POLH, DNAJC13, NT5C2, TRIM37, MIA3, SWAP70, FNBP1, PRKCI, ATF2, OSBPL8, NSD3, CCN2, STAT2, TPST1, GOPC, TCAF1,
NOL8, EXOC1, ATRN, WASHC5, S100PBP, AKT3, FANK1, RP11-762H8.2, TAF2, SPAG9, CTC-559E9.6, STX7, SEMA3C, RPS6KC1, DSTNP1, ICE1, DYNC1LI2, ZBTB33, SEC31A, KIAA0753, ZNF621, SRBD1, CLTC, TNKS2, TMEM131,
PSMD5, TATDN2P2, RSPRY1, MMP14, INVS, ZNF623, CAMSAP2, TMEM237, RAI14, GLG1, NHS, TWF1, EXT2, UBXN7, RFX7, PAWR, RASA2, RECK, SACM1L, XXBAC-B562F10.11, TWSG1, JRKL, OCRL, MED1, PIGG,
FOXL2NB, TTC14, MTMR2, GALNT10, DLG1, SPIN3, SEC23IP, SOCS4, GFPT1, ENTPD7, PXDN, SLC71A1, CDK13, ROR1, KIF3A, KSR1, JHY, FAM171B, CNN3, VEZT, GS1-124K5.2, GGCX, SIPA1L1, EDA2R, FHIP2A,
MAN1A2, CROT, IPO8, B4GALT4, SKIL, HEG1, SLC30A6, CUL4B, DDR2, OSBPL3, RP11-231C18.3, SLFN12, HIVEP1, RNF111, SRPK2, CTAGE8, AASDH, SMC6, GNG12, GEN1, DHX40, TNPO1, ANXA5, ZDHHC6, GALNT1,
CMTR2, KRT7, ARHGAP29, SH3RF1, RNF170, MYOF, UTP25, MINDY3, TAB3, MCFD2, LINC00933, CAPRIN2, RP11-686D22.7, TBK1, ZNF224, APH1B, RP11-632K20.7, CABLES1, SCRN1, CDK14, SCARB2, NLRP1, PHAX, DHX8, LIMA1,
BMP6, RAB22A, RIMOC1, TNFRSF10B, APPBP2, IGF2R, CDH11, LIMK2, ARFGEF1, YEATS2, GLS, ITGB1, SH3YL1, EDIL3, ZDHHC13, ZNF558, ZMYM5, ATP8B1, MBTPS2, PLK2, MEGF6, STXBP3, NBN, DDB2, STT3A,
GPRC5A, SEC24A, SCD5, RP3-382I10.7, ACACA, NSF, RIC1, DCTN5, LAMP2, MGARP, SEL1L3, SPOCK1, NIPA1, RP11-673E1.3, CLSTN1, LATS1, FRMD6, AC011290.5, SYNJ2, HACD4, SLC39A6, TNKS, NIPAL2, PCDHGB5, SECISBP2L

Transcription factor: ZNF117 (zinc finger protein 117)
